# interleukin-8-mediated signaling pathway

Organism: Homo sapiens
Source: Gene Ontology annotations
Aspect: biological process
Evidence codes: IDA direct assay

The series of molecular signals initiated by interleukin-8 binding to its receptor on the surface of a cell, and ending with the regulation of a downstream cellular process, e.g. transcription.

Genes annotated directly (6):
- CXCR1 (C-X-C motif chemokine receptor 1): involved in, IDA PMID:10588510
- PIK3CA (phosphatidylinositol-4,5-bisphosphate 3-kinase catalytic subunit alpha): involved in, IDA (part of neutrophil chemotaxis) PMID:9096344
- GNAI1 (G protein subunit alpha i1): involved in, IDA PMID:15331768
- CXCR2 (C-X-C motif chemokine receptor 2): involved in, IDA PMID:10588510; IDA PMID:10820279
- RAF1 (Raf-1 proto-oncogene, serine/threonine kinase): involved in, IDA PMID:8576262
- CXCL8 (C-X-C motif chemokine ligand 8): involved in, IDA PMID:8399143

Identifier: GO:0038112
Synonyms: IL-8-mediated signaling pathway; interleukin-8-mediated signalling pathway
Parent terms: is a cytokine-mediated signaling pathway; part of cellular response to interleukin-8
